# small GTPase binding (GO:0031267)

Organism: Caenorhabditis elegans
Source: WormEnrichr library GO Molecular Function AutoRIF Predicted zscore
Set type: genes predicted for the term from their co-expression with genes already linked to it

Genes (200):
abts-3, acy-1, aex-3, apa-2, arcp-1, atgp-1, B0198.3, bam-2, bug-1, C03H5.6, C29H12.6, C35E7.4, camt-1, cbp-1, ccb-1, cdh-1, cdka-1, cest-19, cfi-1, che-12, che-3, ckr-2, cla-1, cls-3, cmk-1,
cpna-5, ctbp-1, daf-19, daf-3, daf-5, ddr-1, ddr-2, dep-1, dgk-1, dgk-3, DH11.5, dip-2, dlg-1, dmsr-8, dop-5, dpy-21, dyn-1, dys-1, egl-10, egl-19, egl-2, egl-30, ephx-1, exc-7, F10E7.9,
F25F8.1, F26F12.3, F28C1.3, F28E10.1, F32B5.7, F33G12.6, F47G4.4, F54C8.6, F54E4.3, fln-2, fmi-1, fmil-1, frm-3, gbb-1, gid-2, glc-3, gogo-1, gpa-7, gpb-1, gpcp-1, grk-1, H10E21.5, H11E01.3, hda-4, hif-1,
hlb-1, hlh-30, ida-1, ilcr-1, inx-1, jac-1, jip-1, jmjd-3.1, jnk-1, jph-1, K05F1.6, K09F5.6, klc-2, kpc-1, lad-2, ldb-1, let-526, lev-10, lgc-39, lin-14, lin-17, lin-59, lrch-1, M02E1.1, M03C11.1,
madd-2, madd-4, magi-1, mapk-15, marc-5, max-1, mfsd-6, mig-10, mig-38, mig-39, miz-1, mpz-1, ncam-1, nep-21, nhl-3, nhr-1, nlr-1, nrx-1, olrn-1, pac-1, pitp-1, plc-1, plx-2, ptl-1, ptp-1,
ptp-3, qui-1, R04E5.8, rbc-1, rbf-1, rgs-6, rhgf-1, rig-1, rig-3, rimb-1, rpm-1, sad-1, sax-3, scd-1, seb-3, set-19, shn-1, sipa-1, slo-1, sma-9, spc-1, sup-37, syd-1, syd-2, syg-1,
syg-2, T28D6.4, tba-5, ten-1, toca-1, toe-4, tol-1, tpa-1, trk-1, trp-2, ttx-1, ttyh-1, tub-2, twk-2, unc-1, unc-10, unc-103, unc-104, unc-13, unc-14, unc-16, unc-18, unc-2, unc-33, unc-36,
unc-41, unc-44, unc-51, unc-53, unc-7, unc-70, unc-73, unc-79, unc-80, unc-9, vab-1, vab-3, W03G11.4, wdfy-3, Y39G10AR.11, Y43F8C.3, Y54G2A.26, Y64G10A.7, Y73F8A.5, zag-1, zfh-2, zfp-1, ZK265.7, ZK287.1, zoo-1
